Methylation(Mus musculus)
Mus musculus (genes given as human orthologs), Harmonizome dataset WikiPathways Pathways 2014

Link: http://www.wikipathways.org/instance/WP1247_r69203
Set type: pathway

Genes (9):
HNMT, INMT, MAT2B, TPMT, MAT2A, PNMT, COMT, NNMT, MAT1A
